Gene list: TG(18:4(6Z,9Z,12Z,15Z)/15:0/18:4(6Z,9Z,12Z,15Z))
Species: Homo sapiens
Database: Harmonizome dataset HMDB Metabolites of Enzymes
Link: http://www.hmdb.ca/metabolites/HMDB55363
Set type: metabolite
Association: protein-metabolite associations by manual literature curation
Measurement: association by literature curation

Genes (34):
- SLC27A1 (solute carrier family 27 member 1)
- APOA4 (apolipoprotein A4)
- CETP (cholesteryl ester transfer protein)
- MOGAT1 (monoacylglycerol O-acyltransferase 1)
- MOGAT2 (monoacylglycerol O-acyltransferase 2)
- APOA1 (apolipoprotein A1)
- LIPF (lipase F, gastric type)
- MGLL (monoglyceride lipase)
- MOGAT3 (monoacylglycerol O-acyltransferase 3)
- PNPLA3 (patatin like domain 3, 1-acylglycerol-3-phosphate O-acyltransferase)
- CPT1A (carnitine palmitoyltransferase 1A)
- CPT2 (carnitine palmitoyltransferase 2)
- PLB1 (phospholipase B1)
- CES1 (carboxylesterase 1)
- APOB (apolipoprotein B)
- LPL (lipoprotein lipase)
- LIPA (lipase A, lysosomal acid type)
- APOE (apolipoprotein E)
- APOC3 (apolipoprotein C3)
- DGAT1 (diacylglycerol O-acyltransferase 1)
- PNLIPRP1 (pancreatic lipase related protein 1)
- CEL (carboxyl ester lipase)
- PNPLA4 (patatin like domain 4, phospholipase and triacylglycerol lipase)
- CD36 (CD36 molecule (CD36 blood group))
- PNLIP (pancreatic lipase)
- LIPC (lipase C, hepatic type)
- PNLIPRP2 (pancreatic lipase related protein 2 (gene/pseudogene))
- CPT1B (carnitine palmitoyltransferase 1B)
- LIPG (lipase G, endothelial type)
- MTTP (microsomal triglyceride transfer protein)
- APOA5 (apolipoprotein A5)
- LIPE (lipase E, hormone sensitive type)
- DGAT2 (diacylglycerol O-acyltransferase 2)
- P4HB (prolyl 4-hydroxylase subunit beta)
